carbamoyl-phosphate synthase (glutamine-hydrolyzing) activity
Gallus gallus, Gene Ontology annotations

Catalysis of the reaction: hydrogencarbonate + L-glutamine + 2 ATP + H2O = carbamoyl phosphate + L-glutamate + 2 ADP + phosphate + 2 H+.

Identifier: GO:0004088
Synonyms: carbamoyl phosphate synthase (glutamine-hydrolyzing) activity
Parent terms: is a carbon-nitrogen ligase activity, with glutamine as amido-N-donor
Aspect: molecular function
Evidence codes: IBA biological aspect of ancestor; IEA electronic annotation

Genes annotated directly (2):
- CAD (carbamoyl-phosphate synthetase 2, aspartate transcarbamylase, and dihydroorotase): contributes to, IBA | enables, IEA
- CPS1 (carbamoyl-phosphate synthase 1): enables, IEA
